Organism: Homo sapiens
Source: Rat Genome Database disease ontology annotations
Evidence codes: IAGP association of genotype and phenotype

Genes annotated directly (1):
- KCNMA1 (potassium calcium-activated channel subfamily M alpha 1): IAGP from ClinVar; IAGP from OMIM; IAGP from ClinVar PMID:25741868; 2 more

Disease: cerebellar atrophy, developmental delay, and seizures
An autosomal recessive intellectual developmental disorder characterized by cerebellar atrophy, seizures, and severe developmental delay, including the inability to walk and speech limited to a few words only, that has material basis in homozygous mutation in the KCNMA1 gene on chromosome 10q22.
Identifier: DOID:0070740
Synonyms: CADEDS
Parent terms: is a autosomal recessive intellectual developmental disorder; is a epilepsy; is a Developmental Disabilities; is a primary cerebellar degeneration
